GO term: protein K11-linked ubiquitination
Species: Arabidopsis thaliana
Database: Gene Ontology annotations
Description: A protein ubiquitination process in which ubiquitin monomers are attached to a protein, and then ubiquitin polymers are formed by linkages between lysine residues at position 11 of the ubiquitin monomers. K11-linked polyubiquitination targets the substrate protein for degradation. The anaphase-promoting complex promotes the degradation of mitotic regulators by assembling K11-linked polyubiquitin chains.
Identifier: GO:0070979
Parent terms: is a protein polyubiquitination
Aspect: biological process
Evidence codes: IBA biological aspect of ancestor

Genes annotated directly: involved in, IBA (5):
APC4, EMB2771, APC2, BNS, AT1G06590
